bacterial conjunctivitis
Rattus norvegicus, Rat Genome Database disease ontology annotations

Purulent infections of the conjunctiva by several species of gram-negative, gram-positive, or acid-fast organisms. Some of the more commonly found genera causing conjunctival infections are Haemophilus, Streptococcus, Neisseria, and Chlamydia.

Identifier: DOID:9700
Synonyms: bacterial conjunctivitides; mucopurulent conjunctivitides; Mucopurulent Conjunctivitis; purulent conjunctivitides; purulent conjunctivitis
Parent terms: is a conjunctivitis; is a Bacterial Eye Infections
Child terms with annotated genes: trachoma (5)
Evidence codes: ISO sequence orthology

Genes annotated directly (1):
- Muc1 (mucin 1, cell surface associated): ISO PMID:10359313

Further genes annotated to more specific terms (5):
- Col1a1 (collagen type I alpha 1 chain)
- Il10 (interleukin 10)
- Il17a (interleukin 17A)
- RT1-CE13 (RT1 class I, locus CE13)
- Tnf (tumor necrosis factor)
